Phenotype: large mandible
Species: Mus musculus
Database: Mouse Genome Informatics, Mammalian Phenotype annotations of single-gene genotypes
Description: increased size of the lower bony framework of the mouth where the inferior teeth are held
Identifier: MP:0030050
Synonyms: enlarged lower jaw; enlarged mandible; increased mandible size; increased mandibular size; large lower jaw
Parent terms: is a abnormal mandible morphology
Child terms with annotated genes: long mandible (1)

Genes whose perturbation gives this phenotype (2):
- Amelx (amelogenin, X-linked): Amelx<Rgsc888>/Y PMID:20067920
- Ano5 (anoctamin 5): Ano5<em1Huyi>/Ano5<em1Huyi> PMID:30712070; Ano5<em2Huyi>/Ano5<em2Huyi> PMID:34841576

Further genes annotated to more specific terms (1):
- Fbn1 (fibrillin 1)
